Relations of Homo sapiens GMIP in curated interaction databases, through Pathway Commons

GMIP interacts with AAMDC (BioGRID) [PMID 32203420]; ACAD8 (BioGRID) [PMID 33961781]; ADGRG2 (BioGRID) [PMID 33961781]; ARHGAP45 (IntAct/BioGRID) [PMID 32296183]; ATG16L1 (BioGRID) [PMID 30196744]; CBX1 (IntAct/BioGRID) [PMID 32203420]; CDC42 (BioGRID) [PMID 32203420]; CTAG1A (BioGRID) [PMID 33961781]; CTAG1B (BioGRID) [PMID 33961781]; CYCS (BioGRID) [PMID 32203420]; EBNA1BP2 (IntAct/BioGRID) [PMID 32203420]; ESR2 (BioGRID) [PMID 29509190]; FLOT1 (IntAct/BioGRID) [PMID 32203420]; GCK (BioGRID) [PMID 26344197]; GEM (BioGRID) [PMID 12093360]; LRPAP1 (IntAct/BioGRID) [PMID 32203420]; MAX (BIND) [PMID 12808131]; MYC (BIND) [PMID 12808131]; NBR2 (BioGRID) [PMID 33961781]; NEFL (BioGRID) [PMID 32203420]; NUP35 (IntAct/BioGRID) [PMID 32203420]; PANK4 (BioGRID) [PMID 35831314]; PPIL4 (BioGRID) [PMID 32203420]; PRPS2 (BioGRID) [PMID 33961781]; PSPC1 (IntAct/BioGRID) [PMID 32203420].
GMIP interacts with RAC1 (BioGRID) [PMID 32203420]; RHOA (BioGRID) [PMID 32203420]; RIGI (BioGRID) [PMID 32513696]; RMC1 (BioGRID) [PMID 35831314]; RRS1 (IntAct/BioGRID) [PMID 32203420]; SMARCE1 (BioGRID) [PMID 32203420]; STOML2 (BioGRID) [PMID 32203420]; TRIM67 (BioGRID) [PMID 36215168]; XPO1 (BioGRID) [PMID 26673895].